Organism: Caenorhabditis elegans
Source: WormBase development annotations

Genes expressed at this stage (1):
- ref-1 (Regulator of fusion ref-1): WBPaper00040986

Life stage: 87 min post first-cleavage Ce
The time period encompassing the 87th minute post first cleavage at 20 Centigrade with respect to Sulston's lineage tree.
Identifier: WBls:0000198
Parent terms: is a occurrent; is a C. elegans life stage occurring during blastula embryo; part of blastula embryo Ce
